Organism: Caenorhabditis elegans
Source: WormEnrichr library Coexpression Predicted GO Molecular Function 2018
Set type: genes predicted for the term from their co-expression with genes already linked to it

Genes (200):
abts-1, abts-3, acc-4, acr-12, acr-14, acr-2, acr-9, aex-3, amt-2, amt-3, aptf-1, avr-14, cal-4, capa-1, cat-1, ccb-1, cdkl-1, ceh-31, cest-19, cha-1, che-3, che-7, cho-1, cka-2, ckk-1,
ckr-2, clip-1, cmk-1, cpna-4, cpna-5, cup-4, daf-37, daf-7, deg-3, dgk-1, dhhc-11, dop-1, dop-2, dop-3, dop-5, dop-6, eat-4, egl-2, egl-21, egl-47, exp-2, F10E7.9, F21D12.3, F26E4.3, F43C9.2,
fax-1, flp-1, flp-9, gar-1, gar-2, gbb-1, gbb-2, glc-3, glc-4, glr-1, glr-3, glr-4, glr-5, glr-8, gpa-14, gpa-3, gpa-7, H10E21.5, ida-1, irk-1, jnk-1, kcnl-1, kcnl-3, kcnl-4, kin-29,
klp-13, kvs-1, kvs-2, kvs-3, lev-1, lgc-20, lgc-24, lgc-25, lgc-26, lgc-28, lgc-30, lgc-36, lgc-37, lgc-38, lgc-39, lgc-4, lgc-41, lgc-46, lgc-56, lgc-57, lgc-58, lim-4, mapk-15, marc-5, mec-1,
mec-10, mec-17, mec-2, mec-3, mec-4, mec-7, mgl-3, mod-1, mps-1, ncx-4, ncx-5, nhr-258, nmr-1, npr-1, npr-16, npr-18, npr-26, npr-27, npr-28, npr-3, npr-9, ocr-2, osm-5, pag-3, pde-1,
pde-4, pdfr-1, pitp-1, plc-1, ptl-1, ptp-3, rab-3, rab-37, ric-19, sad-1, sbt-1, scd-2, seb-3, ser-2, ser-7, shk-1, shl-1, shw-1, slo-1, slo-2, snt-1, snt-3, snt-4, snt-7, sra-12,
sra-7, srbc-66, sta-1, str-135, sulp-1, syd-1, T08G11.3, tag-180, tba-5, tbc-16, tbc-18, tbc-8, tig-2, tmc-1, trk-1, trp-1, twk-17, twk-29, twk-3, twk-43, twk-44, twk-47, tyra-2, tyra-3, ubc-17,
ubc-21, ugt-56, unc-10, unc-103, unc-104, unc-13, unc-14, unc-18, unc-2, unc-25, unc-3, unc-30, unc-31, unc-36, unc-38, unc-47, unc-58, unc-7, unc-73, unc-77, unc-8, unc-80, unc-86, unc-9, Y57G11C.22

Gene list: cyclic nucleotide binding (GO:0030551)
